GO term: lipid export from cell
Species: Sus scrofa
Database: Gene Ontology annotations
Description: The directed movement of a lipid from a cell, into the extracellular region.
Identifier: GO:0140353
Parent terms: is a lipid transport; is a export from cell
Child terms with annotated genes: prostaglandin secretion (2); steroid hormone secretion (4)
Aspect: biological process
Evidence codes: IEA electronic annotation

Genes annotated directly (2):
- SAR1B (secretion associated Ras related GTPase 1B): involved in, IEA
- SURF4 (surfeit 4): involved in, IEA

Further genes annotated to more specific terms (6):
INHBA, KCNQ1, LEP, NOS2, POMC, WNK4
